GO term: protein farnesyltransferase complex
Species: Saccharomyces cerevisiae S288C
Database: Gene Ontology annotations
Description: A protein complex that possesses protein farnesyltransferase activity.
Identifier: GO:0005965
Parent terms: is a transferase complex; part of cytoplasm
Aspect: cellular component
Evidence codes: IBA biological aspect of ancestor; IDA direct assay; IEA electronic annotation; IPI physical interaction

Genes annotated directly (2):
- RAM1 (protein farnesyltransferase): part of, IDA PMID:8424764; IPI PMID:9380709; IEA; IBA
- RAM2 (bifunctional protein farnesyltransferase/protein geranylgeranyltransferase): part of, IDA PMID:1763050; IPI PMID:9380709; IBA
